# CLOVES syndrome

Organism: Mus musculus
Source: Alliance of Genome Resources disease annotations
Evidence codes: IEA electronic annotation; TAS traceable author statement

A syndrome that is characterized by congenital lipomatous overgrowth, progressive, complex and mixed truncal vascular malformation, and epidermal nevi that has material basis in somatic mosaicism for postzygotic activating mutations in the PIK3CA gene on chromosome 3q26.

Associated genes (1):
- Pik3ca (phosphatidylinositol-4,5-bisphosphate 3-kinase catalytic subunit alpha): implicated, TAS (Gt(ROSA)26Sor<tm7(Pik3ca*,-EGFP)Rsky>) PMID:29899452 | implicated via orthology, IEA based on PIK3CA (Hsa)

Identifier: DOID:0080351
Synonyms: Clove Syndrome; congenital lipomatous overgrowth, vascular malformations, and epidermal nevi; Congenital Lipomatous Overgrowth, Vascular Malformations, Epidermal Nevi, and Skeletal-Spinal Abnormalities
Parent terms: is a syndrome; is a lipoma; is a Nevus; is a Vascular Malformations; is a Musculoskeletal Abnormalities
